Organism: Macaca mulatta
Source: Gene Ontology annotations
Aspect: biological process
Evidence codes: IEA electronic annotation

Genes annotated directly: involved in, IEA (9):
- CPE (carboxypeptidase E)
- FOXF1 (forkhead box F1)
- HEY2 (hes related family bHLH transcription factor with YRPW motif 2)
- NOTCH1 (notch receptor 1)
- NPY2R (neuropeptide Y receptor Y2)
- NPY5R (neuropeptide Y receptor Y5)
- RBPJ (recombination signal binding protein for immunoglobulin kappa J region)
- SFRP2 (secreted frizzled related protein 2)
- TGFBR2 (transforming growth factor beta receptor 2)

Further genes annotated to more specific terms (3):
HAND1, TBX5, EDNRA

GO term: cardiac left ventricle morphogenesis
The process in which the left cardiac ventricle is generated and organized.
Identifier: GO:0003214
Parent terms: is a cardiac ventricle morphogenesis
Child terms with annotated genes: cardiac left ventricle formation (2); left ventricular cardiac muscle tissue morphogenesis (1)
